# vacuole organization

Organism: Homo sapiens
Source: miEAA, miRPathDB GO Biological process mature

microRNAs (5):
- hsa-let-7e-3p
- hsa-miR-15b-5p
- hsa-miR-17-5p
- hsa-miR-3939
- hsa-miR-93-5p
